bombesin receptor binding
Rattus norvegicus, Gene Ontology annotations

Binding to a bombesin receptor.

Identifier: GO:0031705
Parent terms: is a neuropeptide receptor binding
Child terms with annotated genes: endothelin A receptor binding (1); endothelin B receptor binding (3); neuromedin B receptor binding (1)
Aspect: molecular function
Evidence codes: TAS traceable author statement

Genes annotated directly (1):
- Edn3 (endothelin 3): enables, TAS PMID:1378731

Further genes annotated to more specific terms (3):
Edn1, Edn2, Nmb
